autosomal recessive osteopetrosis 7
Mus musculus, Alliance of Genome Resources disease annotations

An osteopetrosis characterized by autosomal recessive inheritance that has material basis in homozygous or compound heterozygous mutation in the TNFRSF11A gene on chromosome 18q21.

Identifier: DOID:0110946
Synonyms: autosomal recessive osteoclast-poor osteopetrosis with hypogammaglobulinemia; autosomal recessive osteopetrosis type 7; OPTB7; osteoclast-poor osteopetrosis with hypogammaglobulinemia; osteopetrosis-hypogammaglobulinemia syndrome
Parent terms: is a autosomal recessive disease; is a osteopetrosis; is a agammaglobulinemia
Evidence codes: IEA electronic annotation

Associated genes (1):
- Tnfrsf11a (tumor necrosis factor receptor superfamily, member 11a, NFKB activator): implicated via orthology, IEA based on TNFRSF11A (Hsa)
